decreased borderline-derived siRNA level
Schizosaccharomyces pombe, PomBase single-locus phenotype annotations

A cell phenotype observed in the vegetative growth phase of the life cycle in which small interfering RNA transcripts derived from the lncRNA borderline are present at lower levels than normal.

Identifier: FYPO:0006362
Synonyms: decreased accumulation of borderline-derived siRNA; decreased borderline-derived siRNA level during vegetative growth; decreased brdrRNA-derived siRNA level; decreased level of borderline-derived siRNA; reduced borderline-derived siRNA level
Parent terms: is a decreased siRNA level

Genes whose perturbation gives this phenotype (1):
- swi6 (heterochromatin (HP1) family chromodomain protein Swi6): swi6delta (deletion, transcript expression level) PMID:26438724
